# ACGCUCA

Organism: Homo sapiens
Source: miEAA, miRBase Seed family mature

microRNAs (1):
- hsa-miR-574-3p
